Organism: Homo sapiens
Source: Enrichr library Rare Diseases AutoRIF Gene Lists
Set type: genes associated with a disease
Resource: https://amp.pharm.mssm.edu/geneshot/

Genes (13):
- ANG (angiogenin)
- BAD (BCL2 associated agonist of cell death)
- CAST (calpastatin)
- CCN6 (cellular communication network factor 6)
- COL10A1 (collagen type X alpha 1 chain)
- COL2A1 (collagen type II alpha 1 chain)
- MAL (mal, T cell differentiation protein (MAL blood group))
- MARS1 (methionyl-tRNA synthetase 1)
- PCNT (pericentrin)
- PRG4 (proteoglycan 4)
- SCD (stearoyl-CoA desaturase)
- TBX5 (T-box transcription factor 5)
- WNT1 (Wnt family member 1)

Gene set: Coxa vara congenital
